# calcium-mediated signaling (GO:0019722)

Organism: Saccharomyces cerevisiae
Source: YeastEnrichr library GO Biological Process 2018
Set type: genes annotated to a Gene Ontology biological process

Genes (11):
- BXI1 (Bxi1p)
- CDC31 (centrin)
- CMD1 (calmodulin)
- CMP2 (calcineurin catalytic subunit A)
- CNA1 (calcineurin catalytic subunit A)
- DPL1 (sphinganine-1-phosphate aldolase DPL1)
- LCB3 (sphinganine kinase LCB3)
- LCB4 (sphinganine kinase LCB4)
- LCB5 (sphinganine kinase LCB5)
- RCN1 (Rcn1p)
- RSF1 (Rsf1p)
